NONHSAG031663
Homo sapiens, miEAA, NPInter precursor

microRNAs (2):
- hsa-mir-150
- hsa-mir-320a
